SLC39A12 (Homo sapiens): relations recorded in curated interaction databases

SLC39A12 interacts with ABCB10 (IntAct/BioGRID) [PMID 28514442, 33961781]; ABCD1 (IntAct/BioGRID) [PMID 28514442]; ABHD12 (IntAct/BioGRID) [PMID 28514442, 33961781]; ABHD14A (IntAct/BioGRID) [PMID 28514442, 33961781]; ACSL4 (IntAct/BioGRID) [PMID 28514442, 33961781]; ADPGK (IntAct/BioGRID) [PMID 28514442, 33961781]; AGPAT2 (IntAct/BioGRID) [PMID 28514442]; ALG12 (IntAct/BioGRID) [PMID 28514442, 33961781]; APOOL (IntAct/BioGRID) [PMID 28514442, 33961781]; ATP11C (IntAct/BioGRID) [PMID 28514442]; B4GALT1 (BioGRID) [PMID 33961781]; BCL2L11 (IntAct/BioGRID) [PMID 28514442, 33961781]; C3orf33 (BioGRID) [PMID 33961781]; CERS6 (BioGRID) [PMID 33961781]; CHPF (BioGRID) [PMID 33961781]; CHSY1 (IntAct/BioGRID) [PMID 28514442, 33961781]; CUX1 (IntAct/BioGRID) [PMID 28514442, 33961781]; DNAJC19 (IntAct/BioGRID) [PMID 28514442]; FADS1 (IntAct/BioGRID) [PMID 28514442, 33961781]; FAR2 (IntAct/BioGRID) [PMID 28514442, 33961781]; FXYD6 (IntAct/BioGRID) [PMID 28514442, 33961781]; FZD2 (BioGRID) [PMID 33961781]; GET1 (IntAct/BioGRID) [PMID 28514442, 33961781]; GJA1 (IntAct/BioGRID) [PMID 28514442, 33961781]; GJC1 (IntAct/BioGRID) [PMID 28514442, 33961781].
SLC39A12 interacts with GLB1L2 (IntAct/BioGRID) [PMID 28514442, 33961781]; GOLM1 (IntAct/BioGRID) [PMID 28514442, 33961781]; GP1BB (IntAct/BioGRID) [PMID 28514442, 33961781]; GPX8 (IntAct/BioGRID) [PMID 28514442]; HSD17B7 (IntAct/BioGRID) [PMID 28514442]; LEMD2 (IntAct/BioGRID) [PMID 28514442]; LETMD1 (IntAct/BioGRID) [PMID 28514442, 33961781]; MANEA (IntAct/BioGRID) [PMID 28514442, 33961781]; MANEAL (IntAct/BioGRID) [PMID 28514442, 33961781]; MAVS (IntAct/BioGRID) [PMID 28514442, 33961781]; MBLAC2 (IntAct/BioGRID) [PMID 28514442, 33961781]; MBOAT7 (IntAct/BioGRID) [PMID 28514442, 33961781]; MGAT5 (IntAct/BioGRID) [PMID 28514442, 33961781]; MICU1 (IntAct/BioGRID) [PMID 28514442, 33961781]; MICU2 (IntAct/BioGRID) [PMID 28514442]; MPC2 (BioGRID) [PMID 33961781]; MTNAP1 (IntAct/BioGRID) [PMID 28514442]; MTX1 (IntAct/BioGRID) [PMID 28514442, 33961781]; MUL1 (IntAct/BioGRID) [PMID 28514442, 33961781]; NAT14 (IntAct/BioGRID) [PMID 28514442, 33961781]; NOMO1 (BioGRID) [PMID 33961781]; NRAS (IntAct/BioGRID) [PMID 28514442]; NT5C3A (IntAct/BioGRID) [PMID 28514442, 33961781]; PEX16 (IntAct/BioGRID) [PMID 28514442, 33961781]; PGAP4 (IntAct/BioGRID) [PMID 28514442].
SLC39A12 interacts with PODXL2 (IntAct/BioGRID) [PMID 28514442, 33961781]; POM121 (IntAct/BioGRID) [PMID 28514442, 33961781]; POM121C (IntAct/BioGRID) [PMID 28514442, 33961781]; PRXL2A (IntAct/BioGRID) [PMID 28514442, 33961781]; PTPN1 (IntAct/BioGRID) [PMID 28514442]; PTRH2 (IntAct/BioGRID) [PMID 28514442]; QKI (IntAct/BioGRID) [PMID 28514442, 33961781]; RAB32 (IntAct/BioGRID) [PMID 28514442]; RDH13 (IntAct/BioGRID) [PMID 28514442, 33961781]; SELENOT (IntAct/BioGRID) [PMID 28514442, 33961781]; SLC15A4 (IntAct/BioGRID) [PMID 28514442, 33961781]; SLC22A18 (IntAct/BioGRID) [PMID 28514442]; SLC25A17 (IntAct/BioGRID) [PMID 28514442, 33961781]; SLC25A51 (IntAct/BioGRID) [PMID 28514442, 33961781]; SLC29A1 (IntAct/BioGRID) [PMID 28514442, 33961781]; SLC35B2 (IntAct/BioGRID) [PMID 28514442, 33961781]; SLC47A1 (IntAct/BioGRID) [PMID 28514442, 33961781]; SQLE (IntAct/BioGRID) [PMID 28514442, 33961781]; SREBF2 (IntAct/BioGRID) [PMID 28514442, 33961781]; SRPK2 (BioGRID) [PMID 33961781]; SRPRA (IntAct/BioGRID) [PMID 28514442, 33961781]; TLCD1 (IntAct/BioGRID) [PMID 28514442]; TMEM11 (IntAct/BioGRID) [PMID 28514442]; TMEM39A (IntAct/BioGRID) [PMID 28514442, 33961781]; TMPPE (IntAct/BioGRID) [PMID 28514442].
SLC39A12 interacts with TVP23C (BioGRID) [PMID 33961781]; ULBP3 (IntAct/BioGRID) [PMID 28514442, 33961781]; VKORC1L1 (IntAct/BioGRID) [PMID 28514442, 33961781]; ZFPL1 (IntAct/BioGRID) [PMID 28514442, 33961781].